Organism: Homo sapiens
Source: Harmonizome dataset HMDB Metabolites of Enzymes
Set type: metabolite
Association: protein-metabolite associations by manual literature curation
Measurement: association by literature curation

Genes (80):
PIP4P1, PLCXD1, PITPNC1, PLA1A, ATP9A, ASAP1, ATP11A, PLSCR2, PTDSS1, PLCD3, PIGS, PIGG, PITPNM2, PLCH1, PIGV, PLEKHA8, PIGF, PIGX, PIGH, ATP8B4, PLCXD3, PLCH2, CAVIN2, PIGU, ATP8B3,
PREX1, PLSCR4, ACAP1, PIGQ, ATP11B, PIGN, PIK3C3, PLCB4, PLCB1, PIK3CD, PTEN, PIGL, PIP4P2, PLCB3, PLSCR1, PLSCR3, PIGM, INPPL1, PLSCR5, ATP10A, TPTE2, PITPNA, ATP8A2, ATP11C, PIGW,
PIGZ, PIGA, PIGB, ATP8A1, PIGC, PIGO, PITPNM3, PITPNB, PTDSS2, PLCB2, ATP8B1, ATP10D, INPP5D, PIK3CA, PITPNM1, PLCE1, PISD, PLCD4, PIK3CG, PIGY, PLTP, PLCXD2, PIGT, PLCG2, PLCD1,
ATP8B2, ATP10B, PLCG1, PIK3CB, PLCZ1

Set: PIP2(18:1(9Z)/20:3(8Z,11Z,14Z))
Link: http://www.hmdb.ca/metabolites/HMDB10095
